GO term: extracellular membrane-bounded organelle
Species: Danio rerio
Database: Gene Ontology annotations
Description: Organized structure of distinctive morphology and function, bounded by a lipid bilayer membrane and occurring outside the cell.
Identifier: GO:0065010
Synonyms: extracellular membrane-enclosed organelle
Parent terms: is a membrane-bounded organelle; is a extracellular organelle
Child terms with annotated genes: extracellular vesicle (11)
Aspect: cellular component
Evidence codes: IBA biological aspect of ancestor; ISS sequence or structural similarity

Genes annotated directly (1):
- phospho1 (phosphoethanolamine/phosphocholine phosphatase 1): is active in, ISS; IBA

Further genes annotated to more specific terms (10):
- apoa1a (apolipoprotein A1a)
- apoa1b (apolipoprotein A1b)
- apoeb (apolipoprotein Eb)
- cd9a (CD9 molecule a)
- gprc5ba (G protein-coupled receptor, class C, group 5, member Ba)
- prom1a (prominin 1a)
- rbmx (RNA binding motif protein X-linked)
- wnt8a (wingless-type MMTV integration site family, member 8a)
- ybx1 (Y box binding protein 1)
- zgc:162608 (zgc:162608)
